parasympathetic nervous system development
Homo sapiens, miEAA, miRPathDB GO Biological process mature

microRNAs (2):
hsa-miR-9-3p, hsa-miR-9-5p
